Organism: Mus musculus
Source: Alliance of Genome Resources disease annotations
Evidence codes: IEA electronic annotation

Associated genes (1):
- Mars1 (methionine-tRNA synthetase 1): implicated via orthology, IEA based on MARS1 (Hsa)

Disease: hereditary spastic paraplegia 70
A hereditary spastic paraplegia characterized by infantile onset of motor delay and difficulties walking due to spasticity of the lower limbs that has material basis in compound heterozygous mutation in the MARS1 gene on chromosome 12q13.3.
Identifier: DOID:0070454
Synonyms: autosomal recessive spastic paraplegia 70; SPG70
Parent terms: is a autosomal recessive disease; is a hereditary spastic paraplegia
